Organism: Escherichia coli K-12
Source: Gene Ontology annotations
Aspect: molecular function
Evidence codes: IEA electronic annotation

Genes annotated directly (1):
- bioC: enables, IEA

GO term: malonyl-CoA methyltransferase activity
Catalysis of the reaction: S-adenosyl-L-methionine + a malonyl-[acp] = S-adenosyl-L-homocysteine + a malonyl-[acp] methyl ester.
Identifier: GO:0102130
Parent terms: is a methyltransferase activity
